autosomal recessive intellectual developmental disorder 45
Homo sapiens, Alliance of Genome Resources disease annotations

An autosomal recessive intellectual developmental disorder that has material basis in homozygous mutation in the FBXO31 gene on chromosome 16q24.

Identifier: DOID:0081209
Synonyms: FBXO31-RELATED CONDITION; INTELLECTUAL DISABILITY, AUTOSOMAL RECESSIVE 45; mental retardation, autosomal recessive 45; MRT45
Parent terms: is a autosomal recessive intellectual developmental disorder
Evidence codes: IAGP association of genotype and phenotype

Associated genes (1):
- FBXO31 (F-box protein 31): implicated, IAGP
